Disease: Mild microcephaly
Species: Homo sapiens
Database: DisGeNET, all sources
UMLS: C1836806
Class: Finding

Score 0.1 to 0.3 (12):
- DDX3X (DEAD-box helicase 3 X-linked)
- GATA6 (GATA binding protein 6)
- MITF (melanocyte inducing transcription factor)
- SDHA (succinate dehydrogenase complex flavoprotein subunit A)
- SDHB (succinate dehydrogenase complex iron sulfur subunit B)
- SDHD (succinate dehydrogenase complex subunit D)
- KYNU (kynureninase)
- RTTN (rotatin)
- LARP7 (La ribonucleoprotein 7, transcriptional regulator)
- MAGEL2 (MAGE family member L2)
- CWF19L1 (CWF19 like cell cycle control factor 1)
- SDHAF1 (succinate dehydrogenase complex assembly factor 1)
